Organism: Mus musculus
Source: Mouse Genome Informatics, Mammalian Phenotype annotations of single-gene genotypes

Genes whose perturbation gives this phenotype (10):
- Col8a2 (collagen, type VIII, alpha 2): Col8a2<tm1.1Asj>/Col8a2<tm1.1Asj> PMID:22002996; Col8a2<tm2.1Asj>/Col8a2<tm2.1Asj> PMID:23422828; Col8a2<tm1.1Asj>/Col8a2<tm1.1Asj> PMID:23422828
- Cpap (centrosome assembly and centriole elongation protein): Cpap<tm1a(EUCOMM)Wtsi>/Cpap<tm1a(EUCOMM)Wtsi> PMID:23166506
- Foxc1 (forkhead box C1): Foxc1<tm1Blh>/Foxc1<tm1Blh> PMID:10395790
- Foxe3 (forkhead box E3): Foxe3<dyl>/Foxe3<dyl> PMID:17064680; Foxe3<dyl>/Foxe3<+> PMID:17064680; Foxe3<tm1Pca>/Foxe3<tm1Pca> PMID:17064680; 1 more
- Lmx1b (LIM homeobox transcription factor 1 beta): Lmx1b<Icst>/Lmx1b<+> PMID:11929848
- Maf (MAF bZIP transcription factor): Maf<tm1Gsb>/Maf<tm1Gsb> PMID:10603348
- Man2b1 (mannosidase 2, alpha B1): Man2b1<tm1Psa>/Man2b1<tm1Psa> PMID:10400983
- Pax6 (paired box 6): Pax6<132-14Neu>/Pax6<+> PMID:9166583; Pax6<Sey>/Pax6<Sey> PMID:17064680
- Slc4a11 (solute carrier family 4, sodium bicarbonate transporter-like, member 11): Slc4a11<tm1Boet>/Slc4a11<tm1Boet> PMID:20185830; Slc4a11<tm1.1Jrcy>/Slc4a11<tm1.1Jrcy> PMID:23813972
- Zeb1 (zinc finger E-box binding homeobox 1): Zeb1<tm1Yhi>/Zeb1<tm1Yhi> PMID:18436818

Further genes annotated to more specific terms (3):
Adam17, Pitx2, Tgfb2

Phenotype: abnormal cornea endothelium morphology
any structural anomaly of the single layer of large flattened cells that cover the surface of the cornea
Identifier: MP:0005301
Synonyms: abnormal corneal endothelium morphology
Parent terms: is a abnormal cornea morphology
Child terms with annotated genes: absent cornea endothelium (4)
